Compounds and their targets, Probes & Drugs
Organism: Homo sapiens

HL001: PPIA (biochemical pActivity 7.5)
Cyclophilin inhibitor 1: PPIA (biochemical pActivity 8.3)
NIM811: PPIA (biochemical pActivity 8.68); PPIB (biochemical pActivity 8.13); PPIF (biochemical pActivity 8.38)
TMN 355: PPIA (biochemical pActivity 8.82)
PD128163: PPIA (biochemical pActivity 8.92); PPIB (biochemical pActivity 8.92)
PD215487: PPIA (cellular pActivity 5.66)
PD215489: PPIA (cellular pActivity 5.9)
PD178518: PPIA (cellular pActivity 6.11); POL (cellular pActivity 7.02)
PD215485: PPIA (cellular pActivity 6.14)
Ethyl Oxo(Piperidin-1-Yl)Acetate: PPIA (inhibitor)
(3r)-1-Acetyl-3-Methylpiperidine: PPIA (inhibitor)
SANGLIFEHRIN A: PPIA (inhibitor; biochemical pActivity 8.74)
US8901295, F609: PPIB (biochemical pActivity 5.92); PPID (biochemical pActivity 4.94); PPIG (biochemical pActivity 5.55)
US8901295, F673: PPID (biochemical pActivity 5.21); PPIG (biochemical pActivity 5.47)
RENCOFILSTAT: PPID (inhibitor; biochemical pActivity 8.55); PPIA (inhibitor; biochemical pActivity 8.75)
PPM1A-IN-1: PPM1A (biochemical pActivity 6.0)
SMIP-031: PPM1A (biochemical pActivity 6.49)
HN252: PPM1B (biochemical pActivity 6.28)
Microcystin-LA: PPM1B (biochemical pActivity 9.02); PPP2CA (biochemical pActivity 9.02)
SL-176: PPM1D (inhibitor; biochemical pActivity 6.96; cellular pActivity 6.8)
GSK2830371: PPM1D (inhibitor; biochemical pActivity 7.48; cellular pActivity 7.48)
ML136 Analog: PPME1 (biochemical pActivity 5.17)
ML136 Analog: PPME1 (biochemical pActivity 5.32)
PD139774: PPME1 (biochemical pActivity 5.4); PREP (covalent)
ML136 Analog: PPME1 (biochemical pActivity 5.52)
PD139775: PPME1 (covalent)
PD139776: PPME1 (covalent)
PD139777: PPME1 (covalent)
PD139779: PPME1 (covalent)
PD139780: PPME1 (covalent)
PD139781: PPME1 (covalent)
PD139778: PPME1 (covalent); PREP (covalent)
ML136 Analog: PPME1 (covalent; biochemical pActivity 4.97; cellular pActivity 4.97)
ML136 Analog: PPME1 (covalent; biochemical pActivity 6.19)
AMZ30: PPME1 (covalent; biochemical pActivity 6.22; cellular pActivity 5.84)
PD218732: PPO1 (biochemical pActivity 4.98); LUXP (biochemical pActivity 5.4)
EXIFONE: PPO1 (biochemical pActivity 5.85); REP (biochemical pActivity 5.36); HDAC1 (biochemical pActivity 7.35)
PD158296: PPO2 (biochemical pActivity 4.02)
OSM-S-446: PPO2 (biochemical pActivity 4.07)
CUMINALDEHYDE: PPO2 (biochemical pActivity 4.12); TYR (biochemical pActivity 4.3)
